# membrane (part 1 of 2)

Organism: Homo sapiens
Source: Harmonizome dataset LOCATE Predicted Protein Localization Annotations
Set type: cellular component
Association: protein-cellular component associations by sequence similarity to localization sequences
Measurement: association by computational motif search

Double layer of lipid molecules that encloses all cells, and, in eukaryotes, many organelles; may be a single or double lipid bilayer; also includes associated proteins. (Gene Ontology, GO_0016020)

Genes (4061):
APH1B, OR13D1, OR5P2, ERBB3, RTP4, MDS2, CDH6, TMEM184C, YWHAH-AS1, GSG1, ALOX15, SLC44A1, SLC18A3, LMBR1, SLC36A2, SLC1A7, OR4A16, CD93, SCAMP2, ASIC3, SLC1A3, CAPNS1, OR51V1, S1PR5, OR2AJ1,
KCNK4, OR52K1, HGSNAT, RNF214, SLC12A1, CNIH1, CRTAC1, SEZ6, EPG5, SLC2A7, TIGIT, MERTK, LBR, CHPT1, TTYH2, SLC16A5, SLC7A8, TRPV4, TLR6, EPHB2, ORMDL2, MAP3K6, UBIAD1, NDUFAF8, CLK3P1,
SORCS2, PLXNA1, OR6C3, NMBR, ATP6AP1, SLC29A4, GUCY2C, MIR3667HG, GFRA2, DCC, ADGRA2, CNTNAP4, CHRNE, C2, CAND1, PIM2, DENND10, DALRD3, SLC39A6, EPHB3, OR3A1, NPY4R, HCN1, SIGLEC12, TCAF2P1,
CD37, FXYD7, OR5V1, HAS3, PROM2, KCNH5, ADCY1, MGST2, PRAMEF14, CA5A, SLC9A1, PTDSS2, CNGA2, CATSPERG, MBOAT1, GABRA3, TNFRSF1B, CHRNA4, SLC22A5, LHFPL4, TLR10, ATP13A5, TMEM169, TMEM176A, ITGAD,
CLEC6A, OR4L1, ATRN, GPR157, MOGAT2, CALHM4, HTR4, NPM1P39, OR5L1, EPM2A, OR2T1, CYBA, OR56A3, CORIN, GDPD5, LRIT3, OR2A14, GJA10, ZCCHC4, GALNT10, GRM2, NR5A1, CTRL, CD70, NDFIP2,
NPR3, AZU1, ROR1, CLEC1B, SLC6A19, HCN3, ADRA2A, HTR3B, ELSPBP1, CDKN3, CATSPER2, SLC4A9, PCDHB9, OR10T2, AQP11, HLA-DQB2, EDIL3, LOC391359, PRR3, ASTN1, MYO19, TMEM164, PILRB, CDH24, NXNL2,
TCTN2, GABRA1, ITGAL, UBD, BTNL8, SCARF1, OR5B21, TSPAN2, CALHM6, SLC35B1, GZMH, ATP1B1, SLC6A11, TMEM38B, OR1N1, COL18A1, FAM241A, KLK1, GPR149, OOSP2, TBC1D31, SLC38A5, LRFN2, ZDHHC21, FAM86B2,
OR5AS1, DUOX1, DSC2, CXCR5, METAP1D, FGF1, LAMP1, CACNA1B, ADAMTS2, GRIK5, GPR45, SLCO1A2, KCNJ3, SLC35G5, ZNF148, ADORA1, CLCN2, PAQR6, PCDH1, ADGRF3, ATL3, MOGAT1, SLC31A2, DNMT3L, CD58,
HDAC10, KCTD6, PLPP7, LRFN3, OR4C3, KCTD3, PRTN3, BBS9, IL18RAP, VWDE, SLC10A5, LINC03040, GJA8, TPSAB1, CPN2, CAV3, SKOR2, GRM5, ACY3, SCN7A, CD300LG, FAM234A, DCAF15, ATRNL1, GPR87,
SDR16C5, OR2A12, SORCS1, SLC17A9, TMEM94, RBKS, EPHB6, GDNF, OR4F5, OR14C36, OR2T34, PCDH19, ADAM2, LOC441086, VSIG2, LGR5, LRIG2, MMD, FLRT2, OR4E2, KCNMA1, CYP2U1, OR2J3, WBP1, NPIPB4,
GPR32, OR5H1, SLC45A1, P2RX1, WDR73, LRIT1, B9D1, SLC6A16, CHD1L, GPR146, FAM41C, RALGAPB, GLIS3, NCAM2, PCBP4, LRP1B, HLA-DQA1, LAPTM4A, EVA1C, TBCK, LOC150519, URM1, SLC66A1LP, NUP62CL, PRAMEF1,
CFAP61, SLC30A6, CTNS, SLC3A2, TMPRSS4, ATP2A1, LOC392232, ZAN, OR51A4, IL9R, CLDND1, FOLH1, SLC22A31, EFNA2, CHRM4, KCNH8, ZNG1F, OR2B2, OR10A4, CLEC4C, OR2AG1, ASTN2, UNC5C, PANX3, KCNN3,
PCDHGC4, OR4A13P, PCDH11Y, ASGR2, KCNK13, SIGLEC15, SLC41A2, RHBDL3, RTTN, OR7G3, NOTCH4, SYPL2, SPATA31J1, SUSD3, ESAM, KCNJ6, TSSK4, GZMM, JAM3, SLC22A6, TMEM138, LPCAT3, FLJ41170, ADCY3, NCR2,
CUZD1, GPR18, KCNG2, TSPAN7, CLDN15, SIGLEC7, SLC1A4, ENPP1, ZDHHC3, REXO1L6P, CPEB1, PGAP1, RABL6, CRHR1, SLC30A1, DEFB110, SLC12A2, QRFPR, LOC145783, SLC52A3, CHRM1, ASF1B, FZD9, SLC39A9, SPPL2A,
NINJ2, HGD, GPR61, SLC24A2, LCN12, OR10A2, TMEM106B, AOC2, CLMP, INSC, DCLRE1C, ITGA10, IFITM1, SLC26A2, ITGAX, TGFBR1, ERV3-1, RNF5, EBI3, SLC25A45, OR2W1, TMEM63B, SLC6A6, TCAF2, HTT,
OR3A3, STRA6, GPR42, OR4K17, DHRS2, NEO1, AQP10, MBNL3, BUB3, GRM6, SLC13A5, DLL1, ELOVL2, CRHR2, HMGCLL1, PEDS1-UBE2V1, CLDN5, GABBR1, PARL, STXBP5L, PERM1, CD81, CD1B, ELOVL5, KCNMB1,
CELA3B, TUBD1, SEC24B, CACNA1F, NPY5R, C1QTNF12, ANGEL2, TBXA2R, SYNGR3, GP5, THSD1, AQP2, MOG, MBD6, ADRB1, SMIM22, PSG7, SLC12A5, SLC38A6, GJD2, GPR162, VTCN1, NPHS1, FBXW9, ATP2B4,
SLC45A2, TAS2R40, CADM4, VN2R1P, SLC15A4, OR51E1, SLC22A2, TMC5, SLC38A1, GP9, MPIG6B, MOK, F2R, FGFR4, HTR3E, MC2R, ADGRD1, SLC39A13, UTS2R, SLC16A14, FAM106B, CEACAM21, HAO2, KRTAP19-8, SCN5A,
FZD1, ZDHHC6, PRRG1, GPM6B, ATP6V0C, TMEM120B, KISS1R, POMT2, SLC13A1, CH25H, SLC35A1, SLC30A3, PIGV, MUC21, INTS1, OR2W3, TMEM171, OR2M3, MIR9-1HG, NIPA1, CD207, TSPAN11, CA10, LINC02905, TXNDC11,
GGT1, AADACL3, ACAN, CHRND, LPCAT4, FZD6, SMO, OR10A5, IQCF2, ELOVL1, LRIG1, TMEM260, PIGM, KLK4, ABCA8, CD1A, CPQ, SLC39A5, CHRNG, BACE2, ZZEF1, LINC00334, ADAMTSL3, C3AR1, PDPN,
CMTM7, CD44, FCGR2C, SYNGR2, OR10H4, KCNJ2, RPS21, PTPRT, KCNN4, TMPRSS3, MT1XP1, TVP23B, MRPL23, RRH, RXFP1, ATP10D, SLC6A5, KCNJ10, KBTBD3, ATP13A1, REEP6, TONSL, RUMY2, NOX1, SKP2,
STX16, CYSLTR1, LDB3, SSTR2, ICAM2, XKRX, FAT4, DRAM2, PCED1B, TSPAN19, LINC01061, RHD, ABCB9, MS4A12, OR51B6, FZD5, PRAMEF16, PIGQ, CHRNA2, ENDOV, RABIF, CERS2, PTPRR, NTSR2, GJA4,
ADCY9, KCNK3, PCDHB5, GM2A, SNRNP40, OR13C5, SLC8A2, OR13C9, TLR4, MED16, PLXNB2, ANK3, LMX1A, PIGT, OR6W1P, SFXN5, TSPAN10, WDR83OS, PAFAH2, NECTIN2, CD28, GPR166P, LY6E, KLK13, PLPP5,
LYSMD4, SLC6A10PB, OR12D3, SMIM2, PIGW, FBXW5, TMEM128, TNFSF11, AQP8, TMPRSS11B, SLC2A4, GABRG2, ST14, EI24, SLC39A10, SLC15A1, TSPAN15, ATP6V0A4, ADIPOR1, OR52N4, ADCY2, CLDN20, OR7E24, SLC9B2, OR5F1,
FXYD6P3, OR6C76, OR8B4, OR56A1, SLC16A6, SLC22A23, GPR31, LRP3, MINDY3, OR4C15, PCDHA8, CD63, TMEM17, F2RL2, NPEPPS, OR10G9, OR5H15, OR6C1, SLC7A11, OPN1SW, CEACAM6, KIR2DS2, DYNLT3, FCER1G, PRRT1,
MAN1B1, MARCHF2, FAM20A, ZDHHC17, SLC6A12, SLC30A5, ADRB2, OR9A4, NXPE2, CSMD3, CA7, SLC49A4, ROBO4, OR2D3, LINC02911, GPR137, SLC4A3, PGLYRP4, KLRD1, DPP8, OXGR1, PANK2, TAS2R13, CXCR1, PSG2,
MMS22L, AP2A2, CDH2, LRFN5, MTMR11, FBXL18, HEXA-AS1, CHRM2, OR5AP2, DMD, TMPRSS11D, SLC35G3, DDTL, OR7E5P, SCCPDH, SLC16A8, LRRC4, YIF1B, TTYH3, FIMP1, GPR150, MC4R, LACC1, MYADM, UBE3B,
OR13J1, CACNA1C, CD3E, OSMR, PCDHA3, DPH5, CCBE1, HAS1, OR8H1, EPHA4, GPR15, CCR5, SCN8A, COL15A1, CXCL16, CPSF4L, CYB561D1, ZNF557, KLK14, LOC653698, GPR82, EGFR, TAS2R14, THOC6, CCKAR,
SSPN, SEMA4G, CYB5B, OR8D1, CCR6, IL1RAP, UBALD2, LOC440786, OR8G5, CES4A, IGFALS, KCNS3, EDA, TRAPPC14, DPY19L2P2, GPR12, RGR, WDR90, CDS2, GSTTP2, SLC34A3, SLC30A10, CACNG7, PRSS38, SNX19,
IL19, SCAMP5, OR2H2, TMEM150A, OR4K2, NDUFA3P3, FXYD2, MFSD12, OR2G2, VGLL3, HLA-DRA, DISP1, GABRA2, OR1I1, NUBP2, SLC4A11, SLC13A2, CFAP46, CD200R1, CCNG2, SPDYC, WDR17, SV2C, PCDH15, JAK3,
OR6C70, EPOR, SLC5A12, ZDHHC11B, SLC5A7, OR4C45, OR10W1, ORAI1, OR9Q1, SZT2, NRG4, RMND5B, SMIM12, C5AR1, LRRIQ3, CCR10, RECK, RGL3, RHOBTB3, ZNF285CP, OR5B17, CXCR3, LYSET, ADORA3, OR2F1,
GRM1, MRGPRX2, ZNF365, PIRT, CABP7, CLDN4, OXNAD1, MDGA1, P2RY11, AGTRAP, IL13, CACFD1, GPR55, STT3B, FAM234B, OR4N4, TMEM178A, KRT87P, CACNG3, FOLH1B, NRSN1, KCNE1, CNIH2, OR2Z1, LPAL2,
LEPR, TCIRG1, LOC645529, CLEC12A, SLC5A4, ADRA2B, PCDHB4, PDCD11, OR6C2, APH1A, TMEM8B, ADRB3, FAT2, EREG, SLC17A5, TMEM240, NPY2R, HLA-G, TPP1, OR2AG2, RNF13, HCST, GABRG3, NDRG4, UNC5CL,
CHRNA6, YIPF2, HTR2B, SEMA6B, GPR35, TMEM88, OR2L3, SLC71A2, PCDHGA4, TMEM259, OR1A1, SLC12A3, TRIM6-TRIM34, GPR17, ZWILCH, RAMP3, GRIN2C, EFNB2, REXO1L8P, BTBD19, CDC50B, PTGER1, LRIG3, ANKDD1A, FSCN2,
AQP5, HERC4, OCA2, OR8S1, SLC9B1, GJB4, ITGA5, OR5D13, CD46, CDIP1, KCNA2, TENT5A, SLC6A1, TMC7, OR2T5, CNOT1, GPR174, TMEM254, TSPAN12, GGT4P, UMOD, SLC36A3, OR1L6, TRPC5, ABCG5,
MEP1B, SIGIRR, BRI3BP, ASB13, SLC60A2, CXCR6, SFRP2, PCDHA7, UBE2V1, FCAMR, EPHA1, SYNDIG1L, RNPEP, PRSS36, MS4A5, SLIT1, CX3CR1, SLC14A1, TNRC6A, CERS4, ABCB4, IGSF9B, TMEM67, ACVR2A, TREML1,
CDH20, IMPG1, TMCO6, D2HGDH, MALL, CYP4Z1, OR7E91P, CUTA, SLC26A9, PLXNA2, TPRA1, NR2C2AP, OR2L2, TMEM216, TOM1, TMEM78, PKD2L1, OR5D16, ORMDL1, DUOXA2, LINC00452, OR1D4, EBF4, LINC00477, ANK1,
GJB5, FCGR2A, DESI2, CEACAM5, OR5K4, KDELR3, PCNX3, LINC00269, LHFPL3, GRM4, ALLC, STAG3L4, NKAIN4, DNAJA2, AVPR1A, OR8K5, TNS3, OR5B2, LINC01000, CHRNB3, FRAS1, CFD, ABHD17A, TUSC3, SLC22A4,
MZB1, MAT2B, KLHL12, DNAAF5, TMEM42, TMEM205, ELAPOR2, CDC50A, GRIA4, NPFFR1, ATP8B2, PCDHGA2, TCTN3, TRPM2, OR10G7, LRRC32, STUM, SLC6A14, OR4F4, OTOG, KCNC3, TSPAN17, ACKR1, LRRC55, SLC43A2,
THSD4, NCAN, ADGRE4P, CCDC180, ATP6V0A2, ADAMTS13, DEFB106A, NIPAL3, OR4A47, SLC30A2, SSTR4, PRR7, GPR84, OR4X1, ATP7A, DNASE1L1, TMPRSS2, GPR160, LOC202227, OR8K3, SLC19A3, TTC4, LPAR3, TYRO3, LITAF,
NRROS, LOC643862, PLAC8, SLC19A4P, OR2J4P, OCSTAMP, CNIH4, P2RY12, PTDSS1, CHRNA7, GPR63, DSCAM, ATP1A4, QPCTL, OR1E2, CTLA4, OR7A10, NAALADL1, TVP23C, OR1B1, NPR1, MS4A8, HRH3, SLC16A9, ATP11A,
SEC22A, AQP3, OR2AP1, TMEM245, ATP2A3, LINC02877, KCNQ2, SLC25A35, MIP, UFM1, IFI44L, PADI3, G6PC2, TMEM33, XKRY, OR2T33, ADAMTSL1, BTLA, TICAM1, CES2, CA6, APP, SLC9A5, MED14, CRB2,
ERMP1, TMEM234, TMEM192, LOC402096, LAPTM5, SLC26A8, MRGPRX4, IL1RAPL1, OR11H6, KCNN1, SLC22A8, RASGRP2, PGAP2, SPHK2, OR2M5, OR9A2, SCAMP3, TMEM243, GPR62, SLITRK2, ENDOD1, PCP4, MATCAP1, CCRL2, KLHL14,
MS4A14, KRTAP23-1, TMEM176B, NECTIN1, ACKR5, OR5H6, TMEM179, AQP12B, LOC644462, TUBAP2, MTNAP1, AIRE, CYTL1, SLC35F5, OR10G4, SLC35D2, SLC22A3, PKD1L1, GLRA2, GRIN3A, IFITM2, MPTX1, ABCA6, BPESC1, OR4F6,
TMEM50A, SPNS2, ITGBL1, SLC35D1, OR51S1, TMEM14DP, SCNN1A, TMEM125, DORIP1, SUCO, SDC1, CYB5R5, OR4Q3, TMEM87A, HLA-DOB, SIDT2, NOTCH1, LNPK, VSIG4, C18orf15, CYB5D2, PCDHA2, AQP4-AS1, SLC29A4P1, TMEM191A,
GOLT1A, KHDC1P1, ZDHHC18, GEMIN5, REXO1L3P, FLRT3, RXFP4, EFNA3, SLC11A2, GALR1, HNF1A-AS1, LINC00189, EFNB3, HJV, GRPR, AP5Z1, GPHRB, SLC16A7, CACNA1E, RPL18AP4, CLK2, ADAMTS3, ZDHHC13, HEPN1, EVI2A,
LPAR6, MST1R, OR5P3, TMEM255B, SLC16A3, FSTL5, AZGP1, IGSF23, ABCG4, LRRC8B, ACVR1B, CLCN6, OR10G3, TLR5, DLK1, KCNJ13, CRHBP, PTGER3, CXADRP1, OR10H5, UNC93A, NPFFR2, EBPL, CFAP43, TAS2R39,
CEACAM22P, SLC19A2, GOLT1B, CD69, ITPRIPL1, OTOP1, DUSP15, TAS2R9, DDR2, PIK3R5, PSG9, RHBDL2, PTAFR, MDGA2, CNGA1, PHTF1, ABCC10, SOAT1, SLC23A2, PPP1CB, CPNE7, PCDHGA6, RPAP1, SLC7A9, TMBIM6,
LINC02913, ZPLD1, CD1C, CCR4, GPR132, UPK1B, NFASC, MESTP3, PAQR7, MRGPRF, NAA60, STT3A, OR6X1, VEZF1P1, OR2T35, WDR5B, KRT23, SCN3A, OR6A2, EPHA2, TMEM131, SLC9A7, CLEC4M, LRRC43, OR6K3,
LAMA5, SLCO1B7, PAQR5, ADGRG1, SVOPL, LOC646021, KCNH2, ABCB1, SLCO1C1, MFSD6, PPIH, KCNA4, OR4A15, MRPL2, OR2T29, SLC6A13, MARCHF3, PCDHGA3, SHBG, BSCL2, SYS1, LUM, STYXL1, PORCN, OR8G2P,
FRYL, PLB1, CACNA1G, AGBL5, NRP1, GABRA5, ATP6V0A1, KCNMB2, TMEM218, FAXDC2, HM13, RHBDL1, MYLIP, KLHL32, INPP5K, TMEM168, OR4P4, P2RX4, MIR17HG, VPS37A, DISC1, RGP1, DGAT2L6, COL5A2, DUSP23,
OR52A1, TLR9, SV2A, OR7D2, CD151, FNTB, VCAN, DCAF10, TLCD5, ZNF699, SLC17A3, PRY2, TRPV2, DDX60, OR2H1, DPP4, ADGRL3, YIPF5, ODF4, SLC5A1, LPA, WDR18, PRSS58, NRXN3, FXYD1,
LARGE2, UNC50, SLC8A1, DTL, MTARC1, CD300LD-AS1, WDR45, RXFP2, MFSD8, CPXM1, CLDN9, PRSS3, PCDHA10, ADGRG7, CALCRL, DISP2, TPBG, KCNMB3, SLC49A3, SLC38A2, SCN2A, PLLP, PRSS57, SUCNR1, YIPF3,
VN1R3, GRIN2A, IFNGR1, DCSTAMP, ACVR2B, RAMP2, GDPD2, CHRDL2, ASIC5, OR5AK2, PCDHB1, CLDN3, ATP13A3, OR6S1, SLC34A1, CFTR, PMP22, OR5M1, PCDH9, SLC35C1, BTN2A2, MARCHF6, PRSS54, TMEM203, SLC39A2,
TMEM248, CHRNA9, ADPGK, LINC02249, CDS1, PNRC1, LINC00598, KCNH7, SLC22A12, OR10G6, MUC19, LOC391092, SLC25A3, SYNGR4, PLXNB3, PRRG2, KRTAP10-4, RALGAPA2, OR52I1, LAMP3, FCGRT, CD247, CWH43, RET, OPCML,
OR4C11, EPHB1, CD34, SSC4D, GPR152, P2RY10, S1PR1, SEMA4C, TMEM45B, GPR135, TRPA1, CNEP1R1, OR13C3, TMEM39B, CYP26C1, PSEN2, SLC9A4, SPACA1, SLC34A2, GABRE, PIGC, NREP, HEATR5B, ALG3, FSTL3,
BRS3, PSENEN, ZACN, RMND5A, DOK6, CLDN1, RNF121, TLL1, CRY1, LOC256374, OR1G1, OR2J1, KCNK2, KCNV2, MARCHF5, GABRB1, ADCY4, TLR8, OR52J3, NSUN5P2, ADGRE2, PTPRJ, PKD1L2, STRADA, HCN4,
TM7SF3, CEACAM19, GPR153, LVRN, CR1, LIPI, TOM1L1, KCNMB4, SSTR3, SLC7A3, CST6, ACKR2, SLC6A7, ABCC5, MED23, SCARB1, SEMA5B, CELA2B, TMC4, HTR1B, LGALS9B, ADRA1D, FBXW10B, KCTD19, CD300LF,
TRO, LINC00312, GLDN, KLK6, CD55, CNNM3, PCDH10, SLC6A17, MICA, TMEM37, NPC1, CHRNA5, SLC5A3, TAS2R5, APOBEC1, ZNF683, TRAPPC2L, PXN, PKHD1, CENPL, PNPLA10P, TFPI2, ASIC2, METTL21A, SLC2A14,
FBXO10, TNFSF14, CNTNAP2, SLC26A1, KCNJ1, TAS2R20, TAS2R31, TMEM150C, GPR88, CLCN3, ZNF98, FAM241B, PSG3, SMPD4, OR5AN1, LIM2, SLC10A2, TRIM46, BABAM2, LINC00272, C6orf89, DUSP18, VHLL, BAMBI, PKD2L2,
PTGER4, NIPAL2, ABCA7, DIP2B, SPPL3, OR8H2, TMTC4, CD3D, ITFG1, TNFAIP6, SLC9C2, OR4B1, TFF3, LMLN, SMIM14, TRPM3, IGFBP1, SLC22A17, CYB5D1, ASIC1, GSG1L, AWAT1, OR8U1, CACNA1D, ADAM15,
RUNX2, SLC22A11, OR2A2, C8orf17, PINK1, UTP4, TLCD4, LINGO2, ABCG8, RNF187, OR7G1, FBXO3, OR14K1, FAM86FP, OR10AD1, MATN4, KLRA1P, OR5T2, ACAA1, LOC653160, LRTM1, MS4A3, SDC3, ANO3, GJC2,
TAS2R7, TMCO2, NNAT, JAG2, HLA-F, EEF1AKMT3, COQ10A, FBXO8, SLC38A7, CDAN1, APCDD1, PIGG, PCDHA4, RIC1, PRSS8, CLCN7, RAB5IF, CSMD1, CDH1, LRRC4C, GFRA1, OR4K1, GALR3, HCN2, ADRA2C,
MT-ND4L, TLR1, ADGRE1, GP1BB, ATP6V0B, KRTAP7-1, TRIM49C, CDIN1, PRSS41, ADAMTS18, SLC37A4, TRPV6, ETNK1, CACNG8, OR13A1, OR1C1, PCDH8, SLC11A1, COQ2, INTS7, RNF130, SPTSSB, OR2A1, GRIK4, OR4S1,
OR8U8, AGMO, HMCN1, ANKRD10, IGSF8, PLXDC2, DSG4, CBLB, NEMP1, TAS2R42, MMS19, AGTR2, TMEM233, OR5H14, SLC5A6, TSPAN13, IFITM10, DUSP14, TMEM45A, NDRG3, SIRPG, GALR2, CMTM6, ABCC12, FLT4,
GANC, MCOLN3, SLC36A1, SLC4A4, ANKH, LINC00944, OR6N1, GJB3, NCLN, UNC5B, ELOVL6, ERVFRD-1, GPRC5A, CYFIP1, LY6G6F, PTH1R, DPY19L1, CLEC2A, SLC39A3, LOC338667, DENND3, FAR2P1, NKPD1, SLC37A1, CD6,
CD248, NRXN1, CYP4F30P, EIF6, LRTM2, EBLN2, OR4D2, OR4C46, KCNJ5, MAP3K19, CHRNB1, PLPP6, CHRD, CLDN18, STEAP2, PLPPR1, SLC41A3, HAPLN3, GABRB3, APOBEC3B, SCNN1B, LMBRD1, OVCH1, PHTF2, ERBB4,
ITGB5, MTG1, TLR3, OPN5, TMEM207, PPBPP2, TMEM74, ITGB4, SLC6A2, IL36R, SLC4A10, STX6, SLC22A16, SLC20A1, FFAR2, SELENOT, GHSR, CLEC17A, PRR32, PCDHB16, ABCB6, SLC10A7, LRRTM1, ITGA4, SYNJ2,
PLSCR1, PIEZO1, CD84, KIRREL3, TMEM156, MSR1, SEZ6L, CFC1B, MARVELD3, IL6ST, PCDHGA7, ATP11C, ADIG, GGT7, ARRDC1, TMEM121, IMPG2, IGSF10, FCN1, CD300LD, TTLL5, PTPN5, PRLHR, SEC61A2, ZNF664-RFLNA,
KCNK17, QPCT, SCD, SLC35F2, OR14A16, SLIT3, OR52E6, TNFRSF10C, SUSD4, FBXO47, OR11G2, UGT2B11, TREX1, TAS2R10, PROSER1, RFNG, OR4D5, LOC653739, OXER1, OR51B5, KCNG4, LPAR4, ISLR, ATPSCKMT, MIR205HG,
GZMB, PLXNB1, GCA, PLPP3, PGLYRP1, GJB7, FBXO6, TMCO4, UBA1, OR4D10, TMEM170B, LINC00488, HTR7, KREMEN1, ZDHHC23, FOXK1, TMEM185A, SLCO4A1, SEMA3F, ATP12A, FZD8, MGST3, SLC43A1, SLC26A5, PFN1P2,
OR9G4, NLK, LOC645949, OR1F1, GPR68, PCDHB6, OR10H3, ESR2, SPHAR, NRSN2, IL18R1, SLC35D4, BCAS3, GPRC6A, PRAF2, SPATA46, MFSD1, INTS5, AKIRIN1, C10orf126, ANKRD52, SLC39A12, CLECL1, MUSK, NLRP12,
TMPRSS5, LCTL, SCN1A, OR1M1, LGR6, GRM8, OR52A4P, TMC1, OR5B12, KLK11, PRR30, TLE6, DIP2A, CYP4X1, KL, SYNGR1, OR52D1, SGPP2, KCNK10, GLP1R, ABCA13, FZD10, SEC61A1, APOBEC4, SLC29A1,
KCNA7, F3, ITGA11, TMEM71, CELA2A, ABCA12, C10orf55, SLC71A3P, UGCG, PSG8, GJA3, UNC5D, HLA-J, SLC35B3, SLC16A13, ERBB2, HCAR3, SLC28A1, SLCO4C1, BMPR1A, GPR176, GGT3P, KCNN2, ZBP1, PRSS22,
PLPP4, RNPEPL1, LOC645645, CTAGE1, HTR1F, OR5T3, OR51I1, PCDHA1, SLC2A12, ST6GALNAC6, GARIN5B, SLC26A11, OR2L8, FASLG, PPCS, PTPRK, CENPE, SYP, SLC46A2, ALOXE3, SLC35E3, WFS1, PCDH18, C4BPA, GPR75,
S1PR2, ADCY8, FITM1, CLCN5, DCN, NTRK2, QTRT1, KCND2, OR6Q1, TMEM63A, CRYBA4, OR13C8, GRIK2, SLCO3A1, LMF1, UCK2, DDX60L, ST20, MPDU1, ZP1, CD2, ATP8B1, OR2L13, SLC38A12, KCNJ15,
SLC35A2, PRSS21, KDELR2, SDC2, ALOX5AP, SLC35G2, GLYCAM1, MS4A15, TMEM39A, REXO1L5P, ALG12, EBF2, TM9SF4, ELP2, LSMEM2, AVPR1B, LINC00518, TMC8, TLR7, FLJ16423, MRGPRX3, CD24, OR2A4, OR2A42, TOMM6,
HNRNPUL2, PDCD1, LTC4S, SEMA7A, CSF1R, CSMD2, OR8B12, COL12A1, XCR1, SPNS1, SLC40A1, LOC284344, FCMR, APOLD1, DOCK8, LRRC4B, PCDH12, MS4A6A, OR5C1, KDELR1, LINC02903, YIPF6, SLC6A15, SEC22C, PROKR1,
TSHR, LPAR1, TCAF1, NIPAL4, GGT6, GABRG1, OR14A2, OR5D3, KLRG1, DYTN, GLRB, MAS1, VN2R17P, TMEM237, VN1R4, UCP1, SLCO5A1, OR6C74, MAP3K7CL, DCT, ACER2, NOX3, AQP12A, SLC22A24, ZFP62,
IGLL1, ATG9A, NPBWR2, TSPAN1, TIMD4, DIPK2B, OR10G2, IQCF5, LTA, OR1S1, ACER1, LINC00923, HCRTR1, CACNA1I, TTTY12, ABCB11, LLGL2, B3GALT5-AS1, SLC51A, LY9, PPME1, LRRC8C-DT, XXYLT1, TMEM87B, TRPM7,
P2RX6, LRRN4, SYPL1, FCGBP, FCAR, FNDC7, GYPE, SLCO2B1, GPR34, BDKRB2, SCAMP1, BCDIN3D, PAAF1, TIE1, OR2T2, GRM7, PSMG2, OLFML2B, ITGB8, RNFT1, OR11H4, ATP1B4, PRAMEF7, GPR3, PSG6,
PCDH11X, ABCC11, BRI3, STOML3, RNF145, PRAMEF12, RFWD3, SLC39A4, TMEM64, HTR2C, STARD3NL, KCNJ9, ORAI2, GPR108, CEACAM4, ANO4, SLC9A9, AOC3, ERMARD, TMEM135, ADGRB1, OPRM1, ERCC8, NALCN, CELSR2

Link: http://locate.imb.uq.edu.au/searchpages/HumanGO:0016020.shtml
